TDP1
Homo sapiens, miEAA, miRTarBase mature

microRNAs (5):
hsa-miR-1-3p hsa-miR-192-5p hsa-miR-193b-3p hsa-miR-215-5p hsa-miR-320a-3p
